GO term: transcription factor TFIIE complex
Species: Candidozyma auris
Database: Gene Ontology annotations
Description: A transcription factor which in humans consists of a complex of two alpha and two beta chains. Recruits TFIIH to the initiation complex and helps activate both RNA polymerase II and TFIIH.
Identifier: GO:0005673
Parent terms: is a RNA polymerase II transcription regulator complex; part of RNA polymerase II, holoenzyme
Aspect: cellular component
Evidence codes: IEA electronic annotation

Genes annotated directly (1):
- CJI97_003999: part of, IEA
